# DNA photolyase activity

Organism: Xenopus laevis
Source: Gene Ontology annotations
Aspect: molecular function
Evidence codes: IEA electronic annotation

Catalysis of the repair of a photoproduct resulting from ultraviolet irradiation of two adjacent pyrimidine residues in DNA.

Genes annotated directly (2):
- cry-dash.L (cryptochrome DASH L homeolog): enables, IEA
- phr.L (CPD photolyase-like L homeolog): enables, IEA

Identifier: GO:0003913
Parent terms: is a carbon-carbon lyase activity; is a catalytic activity, acting on DNA
Child terms with annotated genes: deoxyribodipyrimidine photo-lyase activity (1)
